Curated Gene Ontology annotations of one organism
Evidence codes: ISS sequence or structural similarity

GDP-dissociation inhibitor activity (molecular function, GO:0005092)
- ngb (Neuroglobin): enables, ISS

L-lactate dehydrogenase (NAD+) activity (molecular function, GO:0004459)
- ldha (L-lactate dehydrogenase A chain): enables, ISS

nitrite reductase activity (molecular function, GO:0098809)
- ngb: enables, ISS

oxygen binding (molecular function, GO:0019825)
- ngb: enables, ISS

endoplasmic reticulum membrane (cellular component, GO:0005789)
- sec61a (Protein transport protein Sec61 subunit alpha): located in, ISS

mitochondrial matrix (cellular component, GO:0005759)
- ngb: located in, ISS

cellular response to hypoxia (biological process, GO:0071456)
- ngb: involved in, ISS

pronephric nephron development (biological process, GO:0039019)
- sec61a: involved in, ISS

protein targeting to ER (biological process, GO:0045047)
- sec61a: involved in, ISS

Organism: Dissostichus mawsoni
